# Leukemia_Li09_419genes

Organism: Homo sapiens
Source: GeneSigDB
Tissue: Leukemia
Study organism: Human
Platform: affy_U133A_2
Source paper: PMID 19755675, TableS61

Table S6. 418 differentially expressed genes  39 which overlapped with the 62 classification markers we identified

Genes (417):
AOX1, EMP3, PRNP, EZR, PDLIM1, CCN2, WASHC4, RGS10, FRMD4B, MTCL1, MEIS1, SELENOW, RP1-170O19.21, SERTAD2, BCL7A, PDGFA, SMCHD1, RRP1B, DPEP1, SEMA6A, FUCA1, PNP, SH3BP5, ANXA4, EPB41L2,
SLA, AKR1C3, AKR1B1, EMP1, USP20, FAT1, CD1C, OAT, RAP1GAP2, NR3C2, IGF2R, IGF1R, FAM3C, ADA, CD52, IFI44, IRAG2, ZEB2, GUCY1A1, GADD45A, CSF2RB, TBL1X, DAPK1, PDE4B, MTSS1,
TXN, EVI2B, CDKN1A, ITM2A, CD79B, TKT, MDK, FOXO1, RRAGD, CAPN2, FLNA, INSIG1, WFS1, P4HA2, PKM, MPP1, ADAM10, CD69, PCDH9, LILRA2, CAPG, CASP1, CD3E, GSDME, IL1B,
CITED2, ACTN1, VLDLR, RPS4Y1, NDRG1, SPARC, FCHSD2, PTPN7, ETS2, ADARB1, SMAD7, TSC22D2, AEBP1, HIF1A, LY86, HOXA10, CCNA1, ENG, DENND3, CYBB, BLNK, SLIT1, POU2AF1, SIK1, F13A1,
NUCB2, ADCY9, BUB1B, LTB, UAP1, VAT1, RGL1, OLFML2A, HLX, JARID2, LMO2, SKAP2, RAB13, TSPYL5, SLC27A2, CD2AP, NFKBIA, PHYH, AP1S2, NPY, INPP5D, ISG20, P2RY14, WT1, CBFA2T3,
RCOR1, GSAP, AHNAK, DDIT4, POU4F1, TBC1D9, VDAC1, SERPINB1, CLEC11A, NBEAL2, UCK2, CBX4, DAD1, CDC42EP3, CR2, LST1, TSPAN7, PSAP, PLSCR1, ITPR1, COL6A3, ALOX5AP, CD37, ECM1, FYB1,
TRAT1, ARL4C, SOD1, LRRC15, S100A4, MLLT11, RAG1, S100A11, MAL, BLK, MYC, CDC25B, LPXN, SYNE2, HCK, LRIG1, DNTT, MS4A1, CD2, BTG3, LCK, IQGAP2, RCBTB2, COBL, TRAF5,
HOXA5, SOCS2, PRKCQ, HBB, RGS1, MTMR3, SYNPO, TCF7, GSN, CCDC69, IFITM2, ALOX5, DESI2, STOM, EFNB2, IFI44L, CD7, HLA-DQB1, RHOH, GNAI1, TCEAL4, AL121833.1, NFIL3, PROM1, EPHB6,
PCLO, FXYD2, DHRS7, AGL, ELOVL5, SYK, THEMIS2, RYBP, CCND2, DDX3Y, CD99, FLT3, TMT1A, SPIB, MME, PARP1, GPI, PPM1H, JCHAIN, IGLL1, MAGED1, CD34, SLAMF1, TYROBP, IGF2BP3,
TUBA4A, CORO1A, CEBPB, MPO, P2RX5, AC110814.1, CYBA, PGM1, PLP2, MXRA7, ANXA2, ITGA4, MED13L, LGALS1, GYG1, TRIB2, H1-2, TCFL5, TERF2, NCF4, PTPRK, TFDP2, GNAQ, TLE1, ODC1,
PRKCB, TAPBPL, IGFBP4, GNG11, PRKAR2B, CYB5A, PRDX4, ANXA1, TNFAIP3, MAPKAPK3, S100A13, HLA-DPA1, PBX1, CD1E, S100A10, BID, MX1, SELL, PIK3C3, PTPRC, MBNL1, IL32, GLDC, RHOBTB3, SORD,
MERTK, TAGLN2, CRYM, CKAP4, ITGB2, HBD, IL7R, TNFRSF1B, GNA15, CSTB, GRAMD4, EFNA1, CD3D, CTDSPL, WBP1L, NCAPD3, LAT, PTPN6, MARCKS, SCHIP1, BTK, FCGRT, FLI1, NKG7, CRMP1,
CD247, IDI1, SLC2A5, S100A9, S100A8, DYNLT1, CD58, ABL1, LSP1, HIP1R, NT5E, XBP1, SAT1, STAB1, TSC22D3, IER2, TMSB15A, TES, AGPS, CTSC, IGFBP7, FOS, IFITM1, KLF6, MYO10,
BASP1, CLEC2B, GOLGA3, XYLT1, RAC2, RAG2, PRKACB, DSTN, STK39, PRPS2, TRAM2, HDAC4, KLRK1, ICAM3, CD74, IMPA2, FADS3, DUSP6, SDCBP, RYK, KCNN1, HLA-DMA, UBE2E3, ADCY7, RBMS1,
SPTA1, SMARCA2, CD19, LITAF, RCAN1, FNBP1, CD1B, FGR, BEX4, RASGRP1, ALDH1A2, RIPOR2, CSRP2, RIMS3, PTP4A3, FHL1, NOTCH3, ALCAM, ITGA6, GYPC, ENO2, SVIL, CD96, GATA3, PLCH1,
FOSB, TIMP1, TFDP1, SH2D1A, PLXNB2, ITPKB, NPTX2, SERPINB6, TCL1A, CD44, CD72, FSCN1, LASP1, ANXA6, MSN, ANP32A, LAMP2, IL3RA, PON2, ARHGEF4, DEPP1, GCLM, ID3, CCNG2, H1-0,
CD38, MX2, ARL6IP5, XXBAC-BPG246D15.9, NHERF1, SMAGP, WASF1, ARHGEF10, ANXA5, HLA-DMB, ADGRE5, NID2, NRIP1, PECAM1, TMEM131L, TMX4, FGFR1
